PD228786
Homo sapiens, Probes & Drugs

Targets (12):
- HTT (huntingtin): biochemical pActivity 5.1
- KDM4E (lysine demethylase 4E): biochemical pActivity 4.45
- KMT2A (lysine methyltransferase 2A): biochemical pActivity 4.68
- L3MBTL1 (L3MBTL histone methyl-lysine binding protein 1): biochemical pActivity 4.6
- LMNA (lamin A/C): biochemical pActivity 5.0
- MAPT (microtubule associated protein tau): biochemical pActivity 4.9
- MEN1 (menin 1): biochemical pActivity 4.68
- PKM (pyruvate kinase M1/2): biochemical pActivity 5.2
- RORC (RAR related orphan receptor C): biochemical pActivity 5.4
- SAE1 (SUMO1 activating enzyme subunit 1): biochemical pActivity 5.18
- SKA: biochemical pActivity 6.18
- UBA2 (ubiquitin like modifier activating enzyme 2): biochemical pActivity 5.18
